Relations of Homo sapiens GMDS in curated interaction databases, through Pathway Commons

GMDS interacts with AAR2 (BioGRID) [PMID 28515276]; ABCE1 (BioGRID) [PMID 35831314]; ALDH9A1 (BioGRID) [PMID 35831314]; ATIC (BioGRID) [PMID 22863883]; ATXN2 (BioGRID) [PMID 35831314]; BAG3 (BioGRID) [PMID 23824909]; BLVRB (BioGRID) [PMID 22939629]; CAPN2 (BioGRID) [PMID 22863883]; CASP3 (BioGRID) [PMID 35831314]; CCDC22 (IntAct/BioGRID) [PMID 26496610]; CHD1L (BioGRID) [PMID 33961781]; CTH (BioGRID) [PMID 22863883]; CUL3 (BioGRID) [PMID 35563538]; EFTUD2 (BioGRID) [PMID 28515276]; EGLN3 (BioGRID) [PMID 26972000]; HIF1AN (IntAct/BioGRID) [PMID 26972000, 28514442, 33961781]; HNF4A (BIND) [PMID 14988562]; HNRNPD (BioGRID) [PMID 35831314]; HSPA1A (BioGRID) [PMID 33957083]; HSPA1B (BioGRID) [PMID 33957083]; HSPA7 (BioGRID) [PMID 33957083]; HSPA8 (BioGRID) [PMID 33957083]; KCNAB3 (IntAct/BioGRID) [PMID 32296183]; MAP1LC3A (IntAct) [PMID 20562859]; MAT2B (BioGRID) [PMID 26344197].
GMDS interacts with MAX (BIND) [PMID 12808131]; MVK (BioGRID) [PMID 35831314]; MYC (BIND) [PMID 12808131]; NDUFA9 (BioGRID) [PMID 26344197]; NF2 (BioGRID) [PMID 26549023]; NPHP3 (IntAct/BioGRID) [PMID 28514442, 33961781]; NSFL1C (BioGRID) [PMID 22863883]; NTAQ1 (IntAct/BioGRID) [PMID 25416956, 32296183]; PAGE4 (BioGRID) [PMID 32698014]; PIH1D1 (BioGRID) [PMID 28515276]; PLEKHA4 (BioGRID) [PMID 31091453]; POLG2 (BioGRID) [PMID 35831314]; PPP1R12B (BioGRID) [PMID 33961781]; PRKN (BioGRID) [PMID 35256949, 35509820]; PRPS1 (BioGRID) [PMID 35831314]; PSMG4 (BioGRID) [PMID 26344197]; PTMA (BioGRID) [PMID 22863883]; RAB2A (BioGRID) [PMID 26344197]; RAP1GDS1 (BioGRID) [PMID 22863883]; RBX1 (BioGRID) [PMID 30349055]; RNF166 (BioGRID) [PMID 26186194]; SKA1 (IntAct/BioGRID) [PMID 26496610]; SMAD3 (IntAct/BioGRID) [PMID 26496610]; SPRTN (BioGRID) [PMID 33567341]; TAF1 (BIND) [PMID 12808131].
GMDS interacts with TATDN1 (BioGRID) [PMID 22863883]; TNKS (IntAct/BioGRID) [PMID 22645305, 28514442, 32698014, 33961781]; TNKS2 (IntAct/BioGRID) [PMID 28514442, 33961781]; TRIM14 (BioGRID) [PMID 29053956]; TRIM67 (BioGRID) [PMID 36215168]; TSR2 (BioGRID) [PMID 35271311]; TTC38 (BioGRID) [PMID 35831314]; TTC5 (BioGRID) [PMID 26344197]; WARS1 (BioGRID) [PMID 35831314]; ZRANB1 (BioGRID) [PMID 35944360].